Organism: Drosophila melanogaster
Source: FlyEnrichr library GO Biological Process 2018
Set type: genes annotated to a Gene Ontology biological process

Genes (140):
eIF4E6, Hmx, dl, Ote, hb, Su(z)12, cic, aop, Brd8, RpL13A, pum, N, tld, B-H1, Unr, Smyd4-2, Mi-2, Bin1, CG6843, gw, Elba2, CG32767, zen, Sec13, Sec5,
Sxl, srw, insv, fs(1)h, Eip78C, CG17806, CG17328, CG13928, Sox102F, pan, br, Rbf, Tip60, tin, GATAe, hry, bcd, Smyd4-3, CoRest, stwl, Paip2, rn, tth, east, bam,
ft, Pc, Ssb-c31a, salm, E(z), TBPH, run, L, CG8677, Hrb98DE, CG12384, scw, Egfr, Gsc, sd, gro, en, tey, nanos, arx, bru1, pnr, Scm, mof, Dll,
fs(1)K10, so, mRpL13, E(spl)m8-HLH, CG1894, Smyd4-4, Ino80, CG7691, mid, sug, cup, bowl, put, tut, Asx, Sfmbt, brk, bru2, Hsf, CtBP, Tgi, Chi, CG15262, chm, CTCF,
gcl, Dr, Rga, cry, rho, Not11, Not10, Fer3, SMC1, enok, CG6254, AGO1, twin, bru3, Rbfox1, knrl, kis, bin3, Smurf, ash2, ttk, Achl, crol, tkv, Dsp1,
YL-1, Smyd4-1, Sox15, Pcl, noc, Pop2, twi, Acf, d4, brat, Su(var)205, emc, elB, al, vnd

Gene set: negative regulation of gene expression (GO:0010629)
